Organism: Rattus norvegicus
Source: Rat Genome Database disease ontology annotations
Evidence codes: ISO sequence orthology; ISS sequence or structural similarity

Genes annotated directly (27):
- Ppp1cb (protein phosphatase 1 catalytic subunit beta): ISO from ClinVar PMID:24033266
- Rreb1 (ras responsive element binding protein 1): ISS from MouseDO
- Sos1 (SOS Ras/Rac guanine nucleotide exchange factor 1): ISO from ClinVar PMID:10675333; ISO from ClinVar PMID:11333268
- Ptpn11 (protein tyrosine phosphatase, non-receptor type 11): ISO from ClinVar PMID:000037664; ISO from ClinVar PMID:10594032; ISO from ClinVar PMID:24820750; 10 more
- Nras (NRAS proto-oncogene, GTPase): ISO from ClinVar PMID:10598665; ISO from ClinVar PMID:10821536
- Shoc2 (SHOC2 leucine-rich repeat scaffold protein): ISO from ClinVar PMID:17576681
- Nlrx1 (NLR family member X1): ISO from ClinVar PMID:22742743
- Raf1 (Raf-1 proto-oncogene, serine/threonine kinase): ISO from ClinVar PMID:10064593; ISO from ClinVar PMID:11447113
- Map2k2 (mitogen activated protein kinase kinase 2): ISO from ClinVar PMID:15175348; ISO from ClinVar PMID:16199547
- Braf (B-Raf proto-oncogene, serine/threonine kinase): ISO from ClinVar PMID:11313766
- Lrrc56 (leucine rich repeat containing 56): ISO from ClinVar PMID:10716188; ISO from ClinVar PMID:11150980
- Map2k1 (mitogen activated protein kinase kinase 1): ISO from ClinVar PMID:10502786; ISO from ClinVar PMID:12370306
- Hras (HRas proto-oncogene, GTPase): ISO from ClinVar PMID:11150980; ISO from ClinVar PMID:16170316
- Rit1 (Ras-like without CAAX 1): ISO from ClinVar PMID:23791108; ISO PMID:26714497
- Nf1 (neurofibromin 1): ISO from ClinVar PMID:10712197
- Adra2a (adrenoceptor alpha 2A): ISO from ClinVar PMID:24739123
- Ddc (dopa decarboxylase): ISO from ClinVar PMID:18567514
- Dpagt1 (dolichyl-phosphate N-acetylglucosaminephosphotransferase 1): ISO from ClinVar PMID:22742743
- C2cd2l (C2CD2-like): ISO from ClinVar PMID:22742743
- Clcn1 (chloride voltage-gated channel 1): ISO from ClinVar PMID:23152584
- Kras (KRAS proto-oncogene, GTPase): ISO from ClinVar PMID:11668624; ISO from ClinVar PMID:11745231; ISO from ClinVar PMID:12110640
- Snapc5 (small nuclear RNA activating complex, polypeptide 5): ISO from ClinVar PMID:28492532
- Rras2 (RAS related 2): ISO from ClinVar PMID:25741868
- Mras (muscle RAS oncogene homolog): ISO from ClinVar PMID:25741868
- Cbl (Cbl proto-oncogene): ISO from ClinVar PMID:10684856; ISO from ClinVar PMID:14640702; ISO from ClinVar PMID:17446348
- Lztr1 (leucine zipper like post translational regulator 1): ISO from ClinVar PMID:16199547
- Sos2 (SOS Ras/Rho guanine nucleotide exchange factor 2): ISO from ClinVar PMID:25741868

Further genes annotated to more specific terms (38):
- Apaf1 (apoptotic peptidase activating factor 1)
- Arid1b (AT-rich interaction domain 1B)
- Bglap (bone gamma-carboxyglutamate protein)
- Brpf1 (bromodomain and PHD finger containing, 1)
- Crebbp (CREB binding lysine acetyltransferase)
- Dcaf8 (DDB1 and CUL4 associated factor 8)
- Epha2 (Eph receptor A2)
- Erf (Ets2 repressor factor)
- Ext1 (exostosin glycosyltransferase 1)
- F11 (coagulation factor XI)
- Gabbr1 (gamma-aminobutyric acid type B receptor subunit 1)
- Gjb2 (gap junction protein, beta 2)
- Igf1 (insulin-like growth factor 1)
- Igfals (insulin-like growth factor binding protein, acid labile subunit)
- Kat6b (lysine acetyltransferase 6B)
- Lrsam1 (leucine rich repeat and sterile alpha motif containing 1)
- Mapk1 (mitogen activated protein kinase 1)
- Nf2 (NF2, moesin-ezrin-radixin like (MERLIN) tumor suppressor)
- Nod2 (nucleotide-binding oligomerization domain containing 2)
- Notch1 (notch receptor 1)
- Plat (plasminogen activator, tissue type)
- Plg (plasminogen)
- Pten (phosphatase and tensin homolog)
- Pts (6-pyruvoyl-tetrahydropterin synthase)
- Rala (RAS like proto-oncogene A)
- Rasa2 (RAS p21 protein activator 2)
- Rnf135 (ring finger protein 135)
- Rora (RAR-related orphan receptor A)
- Rras (RAS related)
- Serpine1 (serpin family E member 1)
- Slc19a3 (solute carrier family 19 member 3)
- Smarcb1 (SWI/SNF related BAF chromatin remodeling complex subunit B1)
- Smarce1 (SWI/SNF related BAF chromatin remodeling complex subunit E1)
- Spred1 (sprouty-related, EVH1 domain containing 1)
- Spred2 (sprouty-related, EVH1 domain containing 2)
- Tlk2 (tousled-like kinase 2)
- Vegfa (vascular endothelial growth factor A)
- Ywhaz (tyrosine 3-monooxygenase/tryptophan 5-monooxygenase activation protein, zeta)

Disease: RASopathy
A syndrome that has material basis in mutations in genes that alter the Ras subfamily and mitogen-activated protein kinases that control signal transduction.
Identifier: DOID:0080690
Synonyms: RAS/mitogen-activated protein kinase syndrome; RASopathies
Parent terms: is a syndrome
Child terms with annotated genes: Costello syndrome (8); cardiofaciocutaneous syndrome (7); Watson syndrome (1); Legius syndrome (1); Noonan syndrome-like disorder with loose anagen hair (2); neurofibromatosis-Noonan syndrome (3); Noonan syndrome with multiple lentigines (6); schwannomatosis (6); Noonan syndrome (42); neurofibromatosis (21)
